impaired neuron physiology
Mus musculus, Mouse Genome Informatics, Mammalian Phenotype annotations of single-gene genotypes

any anomaly resulting in reduced function of a neuron

Identifier: MP:0021001
Synonyms: impaired neuronal physiology; neuronal dysfunction
Parent terms: is a abnormal neuron physiology

Genes whose perturbation gives this phenotype (1):
- Tafa5 (TAFA chemokine like family member 5): Tafa5<em1Yw>/Tafa5<em1Yw> PMID:32317715
